GNF-Pf-3037
Homo sapiens, DSigDB

Evidence: PubChem bioassay activity

Targets (32):
- ESR2 (estrogen receptor 2): IC50 2.61121 uM
- PPARG (peroxisome proliferator activated receptor gamma)
- APAF1 (apoptotic peptidase activating factor 1): IC50_Mean 8.21 uM; IC50_Mean 8.37 uM
- SMAD3 (SMAD family member 3)
- NCOA2 (nuclear receptor coactivator 2)
- POLB (DNA polymerase beta): Potency 10.0 uM
- POLI (DNA polymerase iota): Potency 19.9526 uM; Potency 37.6858 uM
- CHRM4 (cholinergic receptor muscarinic 4)
- MDM4 (MDM4 regulator of p53)
- PTK2B (protein tyrosine kinase 2 beta): IC50 3.974 uM
- SMN2 (survival of motor neuron 2, centromeric): Potency 10.0 uM
- MITF (melanocyte inducing transcription factor)
- TAAR1 (trace amine associated receptor 1)
- NR2E3 (nuclear receptor subfamily 2 group E member 3): IC50 9.358 uM
- POLH (DNA polymerase eta): Potency 67.4555 uM
- UBA2 (ubiquitin like modifier activating enzyme 2)
- PTPN22 (protein tyrosine phosphatase non-receptor type 22)
- SMARCA2 (SWI/SNF related BAF chromatin remodeling complex subunit ATPase 2)
- PTPN5 (protein tyrosine phosphatase non-receptor type 5)
- UBE2I (ubiquitin conjugating enzyme E2 I)
- MDM2 (MDM2 proto-oncogene)
- JAK2 (Janus kinase 2)
- ATAD5 (ATPase family AAA domain containing 5): Potency 12.5893 uM
- ASAP1 (ArfGAP with SH3 domain, ankyrin repeat and PH domain 1)
- SUMO1 (small ubiquitin like modifier 1)
- TDP1 (tyrosyl-DNA phosphodiesterase 1): Potency 1.636 uM
- NCOA1 (nuclear receptor coactivator 1)
- MCL1 (MCL1 apoptosis regulator, BCL2 family member): Absolute IC50 0.79 uM
- SAE1 (SUMO1 activating enzyme subunit 1)
- CHRM1 (cholinergic receptor muscarinic 1)
- ESR1 (estrogen receptor 1)
- CHRM5 (cholinergic receptor muscarinic 5)
